Gene list: Niflumic Acid
Species: Homo sapiens
Database: Enrichr library IDG Drug Targets 2022
Set type: protein targets of a drug or compound
Resource: https://drugcentral.org/

Genes (9):
CLCNKA CLCNKB DHODH GPR35 KCNT2 PTGS1 PTGS2 TEAD4 TTR
